Organism: Homo sapiens
Source: ChEA3 tissue library, innate immunity
Content: genes co-expressed with the factor in samples of this tissue

Co-expressed genes (300):
GADD45B, THAP2, NFKBIA, RASL11A, DUSP2, HES4, PTGES3P1, DYRK3, CFAP99, SOCS3, ACTN2, EHD1, RHCG, PRDM8, CCL3, TNFSF9, CCDC9, NEURL3, CCL3L3, TRIP10, XIRP1, SBSN, IER3, TNFAIP8, ICAM1,
SLCO3A1, ASTL, ARL5B, ARID5A, KMO, RND1, ACOX3, CCL4, SHF, ICAM4, TIPARP, TSLP, IL10, RIPK1, GMEB2, GPR132, HPN, TMEM63B, GPRC5A, JUNB, HLX, ADA, ELL, GARIN4, SNAI1,
BCL2A1, KIRREL2, REC8, ADM, SLAMF1, RBM22, SOCS1, SCN1B, FFAR3, RP11-465B22.3, MB21D2, SLC25A28, MAMLD1, C11orf91, SDC4, SMIM3, TNFAIP3, CDKN2B, TICAM1, TNF, ZNRF1, RABGEF1, CSRNP1, SNN, SELENOK,
PHLDA2, CSF2, CDC42BPG, N4BP2L1, FOSL2, ETV3L, EFNA1, CTD-3088G3.8, NANS, BCL3, MAP3K8, CTNNBL1, WBP4, ATF7IP2, TMEM88, CEBPD, IER5, RBBP8, RP11-456P18.2, CDCA4, GFPT2, CHMP4B, MAP2K3, ZNF277, HAS1,
INSIG1, ZC3H12A, LRRFIP2, PTX3, RBM17, NDUFB4P11, CYRIA, LSMEM1, CCL4L2, CDKN1A, IL1RN, IL15, PTGS2, LCP2, SSTR2, BANP, KLF9, NFKB2, LRG1, ITPKC, DNAJB6, SMTN, FTCD, SAV1, LY6K,
NIPAL4, SPSB1, CXCL2, ADIRF, IL27, PLK3, RNF19B, STAT4, LPCAT1, TMEM54, CAPSL, PIM3, GBP2, TNIP3, STX5, PFKFB3, WI2-1896O14.1, C11orf96, GADD45G, RP11-779O18.2, SCNN1D, PML, PHF11, TCP10L2, ADORA2A,
GTF2B, MOB2, SOD2, NECTIN2, HIVEP2, IL19, TMEM217, ANKLE2, F3, MRPS24, TJP2, BAG1, EREG, RRAD, PRPF3, C9orf152, RELA, TNIP1, BATF2, IL7, TRAF1, DNAJC25, DNAAF1, SLC22A1, MEFV,
MMP19, IL36RN, NOCT, CLCF1, RIPOR3, ANGPTL4, G0S2, BLACE, RBM7, OASL, ISG20, C2orf76, IL15RA, TRMT44, ABC13-47656900H15.1, PANX1, HDX, PPP3CC, RP11-397E7.4, HCAR2, SLAMF7, SAP30BP, TRIM25, YJU2, RNF122,
APOL2, SPHK1, GPR3, ZBTB42, IL20, LIMS2, CLDN14, LCN6, DLL1, NFKBIZ, CDC42EP2, OSR2, NFKBIB, HPCA, STAT5A, RP11-12A2.1, HEATR9, ADRB2, SNCG, NOD1, KRT8P42, SMAD7, ETS2, ABTB2, AFG2B,
ELK1, CDC42EP4, MGAM, CSF3, ARFGAP3, DNAJB9, GPR42, OR2B11, TGIF1, SHFL, DPH1, PALS1, SMS, CDK16, FOXO3, TRAF3IP2, PTGIR, WTAP, MPZL1, MAD2L2, PGM5, RP11-574K11.31, MRGBP, ADPRS, PDE4B,
ZHX2, ATF3, KRTCAP3, GJB2, TEX14, BATF, TUBG1P, ZBTB43, VPS9D1, ACOD1, IFI44, ELL2, CASP5, GPAT4, GGN, RYBP, C1orf21, UBE2S, OSER1, USP42, EZH2, PMAIP1, BIRC2, TNIP2, HIGD2B,
DCP1A, SBNO2, SLCO4A1, NCS1, TCHH, OGFR, PNRC1, ARMC5, CCRL2, BAMBI, PRR5, LRRC32, PLAAT1, STRIP2, CCL5, BTBD19, ZNF267, ELOVL7, UBE2D1, PIM1, TPBG, PELI1, SLC6A3, SPATA2, KISS1R

Transcription factor: HES1 (hes family bHLH transcription factor 1)
